# post-embryonic hemopoiesis

Organism: Rattus norvegicus
Source: Gene Ontology annotations
Aspect: biological process
Evidence codes: IEA electronic annotation; ISO sequence orthology; ISS sequence or structural similarity

The stages of blood cell formation that take place after completion of embryonic development.

Genes annotated directly (6):
- Klf4 (KLF transcription factor 4): involved in, IEA; ISO
- Ahr (aryl hydrocarbon receptor): involved in, ISO
- Ercc1 (ERCC excision repair 1, endonuclease non-catalytic subunit): acts upstream of or within, ISO
- Kat8 (lysine acetyltransferase 8): involved in, ISS; ISO
- Jak2 (Janus kinase 2): involved in, IEA; ISO
- Myo1e (myosin IE): acts upstream of or within, ISO

Identifier: GO:0035166
Synonyms: post-embryonic haemopoiesis
Parent terms: is a hemopoiesis; part of post-embryonic development
